ZNF491 (zinc finger protein 491)
Homo sapiens, ChEA3 tissue library, brain

Content: genes co-expressed with the factor in samples of this tissue

Co-expressed genes (300):
TRIM77, ZNF227, AC002543.2, MKLN1, PRR14L, SPATA31D1, RP11-757G14.3, RP11-986E7.2, RPLP0P7, TUT4, MARK2P11, FOXD4L4, GOLGA6B, PABPC1P1, AC002056.3, RP11-395L14.17, LINC02210, RP11-333E13.2, RPL23AP66, HLA-DPB2, CEP95, MMAA, ATP5PFP1, NUP214, ATP6V1G1P7,
OR7A5, YWHAEP7, APOM, TNKS2, SLCO4C1, RP11-569A2.2, USP26, FZD3, USP9YP21, DNAJB7, ACTG1P19, ATM, JMJD6, POTEH, CCDC83, POLE3, OSTCP6, RP11-521C10.1, ULK4P3, SPEF2, WDR6, PSMG4, SPDYE21, PRDM7, ATP5PBP5,
PPIL3, ZNF300, VRK3, MUC12, RP11-61L23.2, INO80D, LCMT1, CHP2, DDX47, SLC5A1, DBF4B, ULK4P1, ST8SIA6, RPS3AP6, RAB14, CRYZL1, ADH7, RAB28P5, AL353662.1, CCT5P1, LRP6, PLBD1, CYSLTR2, CTSLP6, OSBPL10,
HAX1, PNPLA1, SH2D1A, GABPB2, RP11-115A14.1, APPL2, DAP3, C11orf91, ZNF812P, SPDYE2, IGDCC4, RP11-693N9.2, SLC51B, PHKG1P1, GSTA4, NKAIN3, RP11-368M16.3, TMEM68, RP11-111M22.2, ODAD1, MDM4, RP11-1223D19.1, FYB2, PPIAP6, MED11,
SOCS2, RP11-158N24.1, CLEC2B, FAM124A, CTC-359D24.3, FCRL1, PGA3, TEX35, RP11-111F16.2, C14orf39, TBPL2, OTUD6A, SRSF10, GRK7, MYO7A, RP11-484L7.2, NDUFV2, SLC6A20, SMIM14, PAFAH2, RPL23AP83, PRAMEF1, CTC-559E9.6, ADGRE4P, UGT1A7,
TAF1L, CHRFAM7A, LINC01347, XRRA1, MAK, NEURL3, SPDYE5, RBPJ, LCK, LRRC37A14P, AP004289.1, CTD-2063L20.1, FOXA1, KLC4, VNN1, AC013429.5, RGL2, CD300LD, CTCFL, RP11-421N8.1, CLCN3P1, RP11-618I10.2, RP11-646I6.3, PCDHB6, LDHAL6CP,
ZBP1, BORCS7, MAGIX, SPDYE1, ARGFX, ERHP1, CEACAM16, WBP11P1, CAAP1, SEPTIN7P9, ADAM33, YTHDF2P1, AC002075.4, RP11-403I13.10, ZDHHC15, SLC22A9, GLRA1, UBTFL11, AC004076.7, TEP1, CCL16, PDE6A, ASZ1, EML1, DELEC1,
CH17-258A22.4, GTF2H2B, DOCK8, SEPHS1P1, TRRAP, GALR1, ESD, RGPD5, DRC12, PDRG1, BNIP3P9, OR13K1P, PLA2G7, PCDHA4, KHDC1, AMD1P4, TBX6, SYDE2, AC008522.1, ZNF843, AADACL3, BUD23, NXNL2, SPG11, PPIP5K2,
CTB-159G17.3, CES3, ZNF799, EEF1GP1, SETBP1, TM4SF20, PRRG4, RP11-260N14.1, IGSF6, LYRM9, EYS, COLGALT2, AC136289.1, ZNF780A, POTEC, FGGY, EMX2, RP11-507M3.1, CTD-2206N4.4, ICAM4, OAZ3, POGZ, BEST2, ZNF195, FRG1DP,
CTD-2311M21.2, BAZ2B, ARIH2OS, ABL2, CTC-543D15.1, TIMCC, A2ML1, TMEM182, CCDC62, LEMD3, SLC67A1, CHRNA5, EIF3FP3, SLC9A7P1, MOV10L1, SDR42E1, MRPL42, GOSR1, SLC23A3, AC092106.1, KCTD5, CD180, CCDC38, RP11-730G20.2, KLHL24,
FLG2, RECQL5, AC073333.1, RP1-127B20.4, MUSTN1, SEPTIN7P2, C9orf152, POLR2B, JMY, FSD1L, ACKR2, HTATSF1, RP4-533D7.3, STARD4, TMEM60, IFNAR2, GAB3, BRCC3, AC009967.3, KLRK1, VN1R83P, RP11-483K5.2, OTOG, SETDB1, GBP3,
ADGRE2, NAALAD2, RP11-548K12.5, SLC30A2, LILRA5, SYN3, RNF182, SPDYE16, LRRC8E, MYOM1, CASP10, HSPBAP1, PUS7L, CEP170, FIGN, ZNF117, LUZP4P1, KRT18P20, ZNF700, AC009060.1, LMOD2, ARRDC3, ATP10B, BID, MTATP8P1
